Organism: Rattus norvegicus
Source: Alliance of Genome Resources disease annotations
Evidence codes: IEA electronic annotation

Associated genes (2):
- Atp5mk-ps2 (ATP synthase membrane subunit K, pseudogene 2): implicated via orthology, IEA based on ATP5MK (Hsa)
- Atp5mk (ATP synthase membrane subunit K): implicated via orthology, IEA based on ATP5MK (Hsa)

Disease: mitochondrial complex V (ATP synthase) deficiency nuclear type 6
A mitochondrial complex V (ATP synthase) deficiency characterized by episodic regression of gross motor skills beginning in early childhood that has material basis in homozygous or compound heterozygous mutation in the ATP5MD gene on chromosome 10q24.33.
Identifier: DOID:0111749
Synonyms: MC5DN6; MITOCHONDRIAL COMPLEX 5 (ATP SYNTHASE) DEFICIENCY, NUCLEAR TYPE 6; mitochondrial complex V deficiency, nuclear type 6
Parent terms: is a mitochondrial complex V (ATP synthase) deficiency
